Organism: Schizosaccharomyces pombe
Source: PomBase single-locus phenotype annotations

Genes whose perturbation gives this phenotype (1):
- seb1 (poly(A)site selection protein Seb1): seb1+ (wild_type, Knockdown, transcript expression level) PMID:27401558

Further genes annotated to more specific terms (8):
- dhp1 (5'-3' exoribonuclease Dhp1)
- nab2 (poly(A)-binding protein Nab2)
- cid14 (TRAMP complex poly(A) polymerase subunit Cid14)
- pab2 (poly(A)-binding protein Pab2)
- rrp41 (exosome 3'-5' phosphorolytic exoribonuclease Rrp41)
- pac1 (double-strand-specific ribonuclease Pac1)
- rrp6 (exosome 3'-5' exoribonuclease subunit Rrp6)
- mamRNA

Phenotype: altered snoRNA or precursor level
A cell phenotype observed in the vegetative growth phase of the life cycle in which the amount of any small nucleolar RNA (snoRNA) primary transcript, snoRNA precursor or processing intermediate, or mature snoRNA measured in a cell differs from normal.
Identifier: FYPO:0005998
Synonyms: abnormal snoRNA or precursor level; altered snoRNA or precursor level during vegetative growth; altered snoRNA or precursor transcript level
Parent terms: is a altered RNA level during vegetative growth
Child terms with annotated genes: decreased mature snoRNA level (2); increased mature snoRNA level (4); increased snoRNA primary transcript level (5)
